Relations of Homo sapiens TSPAN11 in curated interaction databases, through Pathway Commons

TSPAN11 interacts with ARL6IP5 (IntAct/BioGRID) [PMID 28514442]; CYB5R3 (IntAct/BioGRID) [PMID 28514442, 33961781]; ESYT1 (IntAct/BioGRID) [PMID 28514442, 33961781]; IGLL5 (IntAct/BioGRID) [PMID 28514442, 33961781]; ITGA6 (IntAct/BioGRID) [PMID 28514442, 33961781]; ITGA7 (IntAct/BioGRID) [PMID 28514442, 33961781]; ITGB1 (IntAct/BioGRID) [PMID 28514442]; NRP2 (IntAct/BioGRID) [PMID 28514442, 33961781]; POMC (IntAct/BioGRID) [PMID 28514442, 33961781]; REEP5 (IntAct/BioGRID) [PMID 28514442, 33961781]; TM9SF4 (IntAct/BioGRID) [PMID 28514442, 33961781]; VIRMA (BioGRID) [PMID 29507755].